Gene group: Interferons (IFN)
Species: Homo sapiens
Database: HGNC gene groups
Description: Interferons (IFNs) are proteins made and released by host cells in response to the presence of pathogens such as viruses, bacteria, parasites or tumor cells. They allow for communication between cells to trigger the protective defenses of the immune system that eradicate pathogens or tumors.  IFNs belong to the large class of glycoproteins known as cytokines. Interferons are named after their ability to 'interfere' with viral replication within host cells. IFNs have other functions: they activate immune cells, such as natural killer cells and macrophages ; they increase recognition of infection or tumor cells by up-regulating antigen presentation to T lymphocytes ; and they increase the ability of uninfected host cells to resist new infection by virus. Certain symptoms, such as aching muscles and fever, are related to the production of IFNs during infection.   References: PMID:37367474.
Identifier: HGNC group 598
Parent terms: subgroup of Cytokines

Members (34):
- IFNL4 (interferon lambda 4 (gene/pseudogene))
- IFNA1 (interferon alpha 1)
- IFNL1 (interferon lambda 1)
- IFNA2 (interferon alpha 2)
- IFNA7 (interferon alpha 7)
- IFNWP15 (interferon omega 1 pseudogene 15)
- IFNA20P (interferon alpha 20, pseudogene)
- IFNNP (interferon nu, pseudogene)
- IFNWP18 (interferon omega 1 pseudogene 18)
- IFNA8 (interferon alpha 8)
- IFNA6 (interferon alpha 6)
- IFNA11P (interferon alpha 11, pseudogene)
- IFNB1 (interferon beta 1)
- IFNWP4 (interferon omega 1 pseudogene 4)
- IFNA17 (interferon alpha 17)
- IFNA22P (interferon alpha 22, pseudogene)
- IFNA12P (interferon alpha 12, pseudogene)
- IFNW1 (interferon omega 1)
- IFNG (interferon gamma)
- IFNA13 (interferon alpha 13)
- IFNL2 (interferon lambda 2)
- IFNWP19 (interferon omega 1 pseudogene 19)
- IFNA4 (interferon alpha 4)
- IFNWP9 (interferon omega 1 pseudogene 9)
- IFNL3 (interferon lambda 3)
- IFNWP2 (interferon omega 1 pseudogene 2)
- IFNA5 (interferon alpha 5)
- IFNA21 (interferon alpha 21)
- IFNA10 (interferon alpha 10)
- IFNWP5 (interferon omega 1 pseudogene 5)
- IFNA16 (interferon alpha 16)
- IFNE (interferon epsilon)
- IFNK (interferon kappa)
- IFNA14 (interferon alpha 14)
